Gene set: GOMF_PENTOSYLTRANSFERASE_ACTIVITY
Species: Homo sapiens
Database: MSigDB 2026.2.Hs, GO molecular function
Description: pentosyltransferase activity
Exact source: GO:0016763

Members (51):
- ART4 (ADP-ribosyltransferase 4 (inactive) (Dombrock blood group))
- SIRT6 (sirtuin 6)
- APRT (adenine phosphoribosyltransferase)
- POGLUT1 (protein O-glucosyltransferase 1)
- QTRT2 (queuine tRNA-ribosyltransferase accessory subunit 2)
- ART1 (ADP-ribosyltransferase 1)
- PARP3 (poly(ADP-ribose) polymerase family member 3)
- NEURL4 (neuralized E3 ubiquitin protein ligase 4)
- UMPS (uridine monophosphate synthetase)
- TNKS2 (tankyrase 2)
- HPRT1 (hypoxanthine phosphoribosyltransferase 1)
- UPP1 (uridine phosphorylase 1)
- XXYLT1 (xyloside xylosyltransferase 1)
- QPRT (quinolinate phosphoribosyltransferase)
- TYMP (thymidine phosphorylase)
- PARP14 (poly(ADP-ribose) polymerase family member 14)
- PARP11 (poly(ADP-ribose) polymerase family member 11)
- SIRT2 (sirtuin 2)
- PARP15 (poly(ADP-ribose) polymerase family member 15)
- UGT3A2 (UDP glycosyltransferase family 3 member A2)
- ARF4 (ARF GTPase 4)
- RXYLT1 (ribitol xylosyltransferase 1)
- XYLT1 (xylosyltransferase 1)
- POGLUT2 (protein O-glucosyltransferase 2)
- PARP16 (poly(ADP-ribose) polymerase family member 16)
- PARP10 (poly(ADP-ribose) polymerase family member 10)
- QTRT1 (queuine tRNA-ribosyltransferase catalytic subunit 1)
- TNKS (tankyrase)
- MTAP (methylthioadenosine phosphorylase)
- SIRT4 (sirtuin 4)
- ART3 (ADP-ribosyltransferase 3 (inactive))
- ART5 (ADP-ribosyltransferase 5)
- XYLT2 (xylosyltransferase 2)
- PARP12 (poly(ADP-ribose) polymerase family member 12)
- TIPARP (TCDD inducible poly(ADP-ribose) polymerase)
- PARP2 (poly(ADP-ribose) polymerase 2)
- PPAT (phosphoribosyl pyrophosphate amidotransferase)
- LACC1 (laccase domain multifunctional purine nucleosidase 1)
- PNP (purine nucleoside phosphorylase)
- PARP8 (poly(ADP-ribose) polymerase family member 8)
- LARGE1 (LARGE xylosyl- and glucuronyltransferase 1)
- PARP6 (poly(ADP-ribose) polymerase family member 6)
- GXYLT1 (glucoside xylosyltransferase 1)
- GXYLT2 (glucoside xylosyltransferase 2)
- UPP2 (uridine phosphorylase 2)
- NAMPT (nicotinamide phosphoribosyltransferase)
- PARP9 (poly(ADP-ribose) polymerase family member 9)
- POGLUT3 (protein O-glucosyltransferase 3)
- PARP1 (poly(ADP-ribose) polymerase 1)
- LARGE2 (LARGE xylosyl- and glucuronyltransferase 2)
- PARP4 (poly(ADP-ribose) polymerase family member 4)
